Organism: Saccharomyces cerevisiae S288C
Source: Gene Ontology annotations
Aspect: molecular function
Evidence codes: IBA biological aspect of ancestor; IC inferred by curator; IDA direct assay; IEA electronic annotation; ISA sequence alignment; ISS sequence or structural similarity; NAS non-traceable author statement; TAS traceable author statement

Genes annotated directly (234):
- RPL29 (60S ribosomal protein eL29 RPL29): enables, IDA PMID:18782943; IEA; IBA
- RPL36A: enables, IDA PMID:18782943; IEA; IBA
- RDN18-1: enables, TAS PMID:10690410; IEA
- RSM22: enables, IDA PMID:11278769; IBA
- RPL11A: enables, IC PMID:11983894; IEA; IBA
- RPS8A: enables, IDA PMID:18782943; IEA; IBA
- MRPS8: enables, IDA PMID:12392552; IEA; IBA
- RPS5: enables, IDA PMID:6814480; IEA; IBA
- RPL1B (60S ribosomal protein uL1 RPL1B): enables, IC PMID:11983894; IEA
- MRPL25: enables, IDA PMID:12392552; IEA; IBA
- RPS23B (40S ribosomal protein uS12 RPS23B): enables, IDA PMID:6814480; IEA; IBA
- RPL35A: enables, IC PMID:11983894; IEA; IBA
- MRP20: enables, IDA PMID:1544898; IDA PMID:9151978; IEA; IBA
- RPL35B: enables, IC PMID:11983894; IEA; IBA
- RPL9B: enables, IDA PMID:18782943; IEA; IBA
- MRPS5: enables, IDA PMID:11278769; IEA; IBA
- RPS17A: enables, NAS PMID:9559554; IEA; IBA
- RPS30A: enables, NAS PMID:9559554; IEA
- RPL33B: enables, IDA PMID:18782943; IEA; IBA
- RPS4A: enables, IDA PMID:6814480; IEA; IBA
- RDN25-2: enables, TAS PMID:10690410; IEA
- RPS9A: enables, IDA PMID:6814480; IEA; IBA
- RPL6A: enables, IDA PMID:18782943; IEA; IBA
- RSM26: enables, IDA PMID:11278769
- RPL21A (60S ribosomal protein eL21 RPL21A): enables, IC PMID:11983894; IEA; IBA
- PET123: enables, IDA PMID:11278769; IEA
- RPL24B: enables, IEA; IBA
- RPL26A: enables, IDA PMID:18782943; IEA; IBA
- RPL40B: enables, IC PMID:22096102; IEA; IBA
- RPL7A: enables, IDA PMID:18782943; IBA
- RPL15A: enables, IDA PMID:6814480; IEA; IBA
- MNP1: enables, IDA PMID:24675956; IEA; IBA
- RPS0A: enables, IDA PMID:8626693; IEA; IBA
- YML6: enables, IDA PMID:9151978; IEA; IBA
- EHD3: enables, IDA PMID:28154081
- RPL30: enables, IDA PMID:9121443; IBA
- RPL22A: enables, IDA PMID:6814480; IEA; IBA
- MRPL6: enables, IDA PMID:12392552; IDA PMID:9151978; IEA; IBA
- MRPL8: enables, IDA PMID:12392552; IEA; IBA
- RPL34A: enables, IC PMID:23874617; IEA; IBA
- MRPL38: enables, IDA PMID:12392552; IDA PMID:9151978; IEA; IBA
- RPL23A: enables, IC PMID:11983894; IEA; IBA
- MRPL32: enables, IDA PMID:2060626; IEA; IBA
- MRPL17: enables, IDA PMID:12392552; IDA PMID:9151978; IEA; IBA
- RPL31B: enables, IDA PMID:18782943; IEA; IBA
- MRPS17: enables, IDA PMID:12392552; IEA; IBA
- RPL42B: enables, IC PMID:11983894; IEA; IBA
- RPS25B: enables, IDA PMID:6814480; IBA
- RPL16B: enables, IC PMID:11983894; IEA; IBA
- RPS19B: enables, IDA PMID:6814480; IEA; IBA
- MRPL7: enables, IDA PMID:9151978; IEA; IBA
- MRPL9: enables, IDA PMID:2060626; IEA; IBA
- RDN5-4: enables, IDA PMID:16047201; IEA
- 15S_RRNA: enables, IC PMID:6262728
- RPS25A: enables, IDA PMID:6814480; IBA
- RPL26B: enables, IDA PMID:18782943; IEA; IBA
- RPS11B (40S ribosomal protein uS17 RPS11B): enables, IDA PMID:6814480; IEA; IBA
- RPL4A: enables, IC PMID:11983894; IEA; IBA
- MRPL36: enables, IDA PMID:12392552; IEA; IBA
- MRP35: enables, IDA PMID:24675956; IEA; IBA
- MRPL44: enables, IDA PMID:2060626; IBA
- RPS7A: enables, NAS PMID:9559554; IEA; IBA
- RPL2A: enables, IDA PMID:18782943; IEA; IBA
- RPL13A: enables, IC PMID:11983894; IEA; IBA
- RDN5-2: enables, IDA PMID:16047201; IEA
- RPL41B: enables, IDA PMID:18782943; IEA
- RPS19A: enables, IDA PMID:6814480; IEA; IBA
- RPP1A: enables, IDA PMID:22096102; IEA; IBA
- RPS10A: enables, NAS PMID:9559554; IBA
- RPS28A (40S ribosomal protein eS28 RPS28A): enables, IDA PMID:3533916; IEA; IBA
- RPS1B: enables, NAS PMID:9559554; IEA; IBA
- RPL39: enables, IC PMID:11983894; IEA; IBA
- MRPL33: enables, IDA PMID:2060626; IEA; IBA
- RML2: enables, IDA PMID:9445368; IEA; IBA
- RPL14B: enables, IC PMID:11983894; IEA; IBA
- RPL15B: enables, IDA PMID:6814480; IEA; IBA
- MRPL13: enables, IDA PMID:2060626
- RPL11B: enables, IC PMID:11983894; IEA; IBA
- MRPL4: enables, IDA PMID:20404317; IDA PMID:3060376; IEA; IBA
- IMG1: enables, IDA PMID:12392552; IEA; IBA
- RPS26A: enables, NAS PMID:9559554; IEA; IBA
- RSM18 (mitochondrial 37S ribosomal protein bS18m RSM18): enables, IDA PMID:11278769; IEA; IBA
- MRPL22: enables, IDA PMID:12392552; IEA; IBA
- MRPL16: enables, IDA PMID:7478995; IDA PMID:9151978; IEA; IBA
- RPL34B: enables, IC PMID:11983894; IEA; IBA
- MRP4 (mitochondrial 37S ribosomal protein uS2m MRP4): enables, IDA PMID:11278769; IEA; IBA
- RPL27B: enables, IC PMID:23212245; IEA; IBA
- RDN58-2: enables, TAS PMID:10690410; IEA
- RPL12B: enables, IC PMID:11983894; IEA; IBA
- RPL18B: enables, IC PMID:11983894; IEA; IBA
- MRPL28: enables, IDA PMID:9151978; IEA
- RPS1A: enables, NAS PMID:9559554; IEA; IBA
- RPL40A: enables, IC PMID:22096102; IEA; IBA
- RPL23B: enables, IC PMID:11983894; IEA; IBA
- MRPL23: enables, IDA PMID:12392552; IDA PMID:9151978; IEA; IBA
- RPL22B: enables, IDA PMID:6814480; IEA; IBA
- MRPL39: enables, IDA PMID:2060626; IEA
- MRPL37: enables, IDA PMID:2060626; IBA
- RPL41A (60S ribosomal protein eL41 RPL41A): enables, IDA PMID:18782943; IEA
- RPS9B: enables, IDA PMID:6814480; IEA; IBA
- RPS24B: enables, NAS PMID:9559554; IEA; IBA
- RPL8A: enables, IC PMID:11983894
- IMG2: enables, IDA PMID:12392552; IEA; IBA
- RPL32: enables, IC PMID:11983894; IEA
- MRP17 (mitochondrial 37S ribosomal protein bS6m MRP17): enables, IDA PMID:12392552; IDA PMID:9151978; IEA; IBA
- RDN5-5: enables, IDA PMID:16047201; IEA
- MRPL40: enables, IDA PMID:12392552; IDA PMID:9151978; IEA; IBA
- RSM27 (mitochondrial 37S ribosomal protein mS33 RSM27): enables, IDA PMID:11278769
- RPS27A: enables, IDA PMID:3533916; IEA; IBA
- RPL6B: enables, IDA PMID:18782943; IEA; IBA
- RPL33A (60S ribosomal protein eL33 RPL33A): enables, IDA PMID:18782943; IEA; IBA
- MRP2 (mitochondrial 37S ribosomal protein uS14m MRP2): enables, IDA PMID:11278769; IEA; IBA
- RPP1B: enables, IDA PMID:22096102; IEA; IBA
- RDN18-2: enables, TAS PMID:10690410; IEA
- RPS0B: enables, IDA PMID:8626693; IEA; IBA
- RPL13B: enables, IC PMID:11983894; IEA; IBA
- RPL16A: enables, IC PMID:11983894; IEA; IBA
- RPL36B: enables, IDA PMID:18782943; IEA; IBA
- VAR1: enables, IDA PMID:11278769; IEA
- MRX14: enables, IEA; ISA PMID:12392552
- RPL27A: enables, IC PMID:11983894; IEA; IBA
- RPL28: enables, IC PMID:22096102; IEA; IBA
- MRP21: enables, IDA PMID:9528754; IEA; IBA
- RPP0: enables, IDA PMID:22096102; IBA
- RPL20A: enables, IC PMID:23874617; IEA; IBA
- MRP10: enables, IDA PMID:9065385; IDA PMID:9151978; IEA; IBA
- MRPL31: enables, IDA PMID:12392552; IBA
- RPS11A: enables, IDA PMID:6814480; IEA; IBA
- RPL31A: enables, IDA PMID:18782943; IEA; IBA
- RPL43A: enables, IC PMID:11983894; IEA
- RPL42A: enables, IC PMID:11983894; IEA; IBA
- RPL9A: enables, IDA PMID:18782943; IEA; IBA
- RPS4B (40S ribosomal protein eS4 RPS4B): enables, IDA PMID:6814480; IEA; IBA
- RPL7B: enables, IC PMID:23874617; IBA
- SWS2: enables, IDA PMID:28154081; IEA; IBA
- MRPS35: enables, IDA PMID:12392552; IBA
- RSM25 (mitochondrial 37S ribosomal protein mS23 RSM25): enables, IDA PMID:11278769; IEA; IBA
- NAM9: enables, IDA PMID:11278769; IBA
- RDN5-3: enables, IDA PMID:16047201; IEA
- RPS6A: enables, IDA PMID:6814480; IEA
- RPL25: enables, IC PMID:11983894; IEA; IBA
- MRPS18: enables, IDA PMID:12392552; IDA PMID:9151978; IEA; IBA
- RPL8B: enables, IC PMID:11983894
- RPS20: enables, IEA; IBA
- RPL21B: enables, IC PMID:11983894; IEA; IBA
- RTC6: enables, IEA; ISA PMID:12392552
- MRPL35: enables, IDA PMID:12392552; IDA (occurs in mitochondrial large ribosomal subunit) PMID:12392552; IDA PMID:9151978; IDA (occurs in mitochondrial large ribosomal subunit) PMID:9151978
- RLP7: enables, IBA
- RDN5-1: enables, IDA PMID:16047201; IEA
- RPS8B: enables, IDA PMID:18782943; IEA; IBA
- RPS18B: enables, NAS PMID:9559554; IEA; IBA
- RDN25-1: enables, TAS PMID:10690410; IEA
- RPS7B: enables, NAS PMID:9559554; IEA; IBA
- MRPL10: enables, IDA PMID:9151978; IEA; IBA
- RPS21B: enables, IDA PMID:3533916; IEA; IBA
- RDN5-6: enables, IDA PMID:16047201; IEA
- MRPL1: enables, IDA PMID:12392552; IEA; IBA
- RPL20B: enables, IC PMID:23874617; IEA; IBA
- RPS17B: enables, NAS PMID:9559554; IEA; IBA
- RSM10: enables, IDA PMID:11278769; IEA; IBA
- RPL24A: enables, IEA; IBA
- MRPL51: enables, IDA PMID:12392552; IEA; IBA
- RPS18A: enables, NAS PMID:9559554; IEA; IBA
- UBI4: enables, IBA
- MRPS16: enables, IDA PMID:12392552; IEA; IBA
- RPL10: enables, IC PMID:11983894; IEA; IBA
- RPS10B: enables, NAS PMID:9559554; IBA
- RPL37B: enables, IC PMID:11983894; IEA; IBA
- RPS16A: enables, NAS PMID:9559554; NAS (occurs in cytosolic small ribosomal subunit) PMID:9559554; IEA; IBA
- MRPL3 (mitochondrial 54S ribosomal protein mL44 MRPL3): enables, IDA PMID:12392552; IBA
- RPS28B: enables, IDA PMID:3533916; IEA; IBA
- KGD4: enables, IDA PMID:2693936
- MHR1: enables, IDA PMID:24675956; IBA
- RPL1A: enables, IC PMID:11983894; IEA
- RPS24A: enables, NAS PMID:9559554; IEA; IBA
- RPS12: enables, IDA PMID:3533916; IDA (occurs in cytosolic small ribosomal subunit) PMID:3533916; IEA; IBA
- FYV4: enables, IDA PMID:28154081
- RPL2B: enables, IDA PMID:18782943; IEA; IBA
- RPS16B: enables, NAS PMID:9559554; NAS (occurs in cytosolic small ribosomal subunit) PMID:9559554; IEA; IBA
- RPS31: enables, IC PMID:18782943; IC (occurs in cytosolic small ribosomal subunit) PMID:18782943; IC PMID:385049; IC (occurs in cytosolic small ribosomal subunit) PMID:385049; 2 more
- MRP13: enables, IDA PMID:12392552; IDA PMID:9151978
- MRPL20: enables, IDA PMID:12392552; IBA
- RPL19B: enables, IC PMID:11983894; IEA; IBA
- MRPS28: enables, IDA PMID:11278769; IEA; IBA
- RPP2B: enables, IDA PMID:22096102; IEA
- MRPL15: enables, IDA PMID:12392552; IDA PMID:9151978; IEA; IBA
- RPS22B: enables, IDA PMID:6814480; IEA; IBA
- MRPS12: enables, IDA PMID:28154081; IEA; IBA; ISS PMID:11402041; 1 more
- MRPL27: enables, IDA PMID:12392552; IEA; IBA
- QRI5 (mitochondrial 37S ribosomal protein mS38 QRI5): enables, IDA PMID:28154081; IDA (occurs in mitochondrial small ribosomal subunit) PMID:28154081
- MRPL24: enables, IDA PMID:9151978; IEA; IBA
- RSM28 (mitochondrial 37S ribosomal protein mS46 RSM28): enables, IDA PMID:15701796
- RPS3: enables, IDA PMID:18782943; IEA; IBA
- RPS26B: enables, NAS PMID:9559554; IEA; IBA
- RSM19: enables, IDA PMID:11278769; IEA; IBA
- MRPL19: enables, IDA PMID:9151978; IEA; IBA
- RPL17B (60S ribosomal protein uL22 RPL17B): enables, IDA PMID:18782943; IEA; IBA
- MRP7: enables, IDA PMID:12392552; IDA (occurs in mitochondrial large ribosomal subunit) PMID:12392552; IEA; IBA
- MRP49: enables, IDA PMID:1544898; IEA; IBA
- RPS30B: enables, NAS PMID:9559554; IEA
- RPS29B (40S ribosomal protein uS14 RPS29B): enables, IDA PMID:18782943; IDA PMID:6814480; IEA; IBA
- RPS23A: enables, IDA PMID:6814480; IEA; IBA
- RPL43B: enables, IC PMID:11983894; IEA
- RPL3 (60S ribosomal protein uL3 RPL3): enables, IC PMID:11983894; IEA; IBA
- RPS2: enables, IDA PMID:2517480; IEA; IBA
- RPS14B: enables, NAS PMID:9559554; TAS PMID:9559554; IEA; IBA
- RSM23: enables, IDA PMID:11278769; IBA
- RPL5: enables, IC PMID:11983894; IEA; IBA
- RPS13 (40S ribosomal protein uS15 RPS13): enables, IDA PMID:2517480; IDA PMID:3533916; IDA PMID:6814480; IEA; 1 more
- RSM7: enables, IDA PMID:11278769; IEA; IBA
- RPS6B: enables, IDA PMID:6814480; IEA
- RPL12A (60S ribosomal protein uL11 RPL12A): enables, IC PMID:11983894; IEA; IBA
- RPS29A: enables, IDA PMID:18782943; IDA PMID:6814480; IEA; IBA
- RPL18A (60S ribosomal protein eL18 RPL18A): enables, IC PMID:11983894; IEA; IBA
- RSM24: enables, IDA PMID:11278769; IEA; IBA
- MRP51: enables, IDA PMID:11278769; IDA PMID:9528754; IBA
- RPL4B: enables, IC PMID:22096102; IEA; IBA
- RPS22A: enables, IDA PMID:6814480; IEA; IBA
- MRPS9: enables, IDA PMID:11278769; IEA; IBA
- RPS15 (40S ribosomal protein uS19 RPS15): enables, NAS PMID:9559554; IEA; IBA
- RDN58-1: enables, TAS PMID:10690410; IEA
- RPL14A: enables, IC PMID:11983894; IEA; IBA
- RPL37A: enables, IC PMID:11983894; IEA; IBA
- RPL38: enables, IC PMID:11983894; IEA; IBA
- MRP1: enables, IDA PMID:11278769
- MRPL49: enables, IDA PMID:12392552; IDA PMID:9151978; IBA
- RPS14A: enables, NAS PMID:9559554; IEA; IBA
- MRPL50: enables, IDA PMID:12392552; IBA
- MRPL11: enables, IDA PMID:9151978; IBA
- RPP2A: enables, IDA PMID:22096102; IEA
- RPL17A: enables, IDA PMID:18782943; IEA; IBA
- RPS27B (40S ribosomal protein eS27 RPS27B): enables, IDA PMID:3533916; IEA; IBA
- RPL19A: enables, IC PMID:11983894; IEA; IBA
- RPS21A (40S ribosomal protein eS21 RPS21A): enables, IDA PMID:3533916; IEA; IBA

Genes annotated directly: enables, IEA (4):
RDN37-2 RDN37-1 RLP24 21S_RRNA

GO term: structural constituent of ribosome
The action of a molecule that contributes to the structural integrity of the ribosome.
Identifier: GO:0003735
Parent terms: is a structural molecule activity
